reproductive system disease
Homo sapiens, Harmonizome dataset DISEASES Experimental Gene-Disease Association Evidence Scores

A disease of anatomical entity that is located_in reproductive system organs. (Human Disease Ontology, DOID_15)

Set type: disease
Association: gene-disease associations by integrating evidence from experimental studies
Measurement: genetic association by data aggregation from genome-wide association and other genetic association studies

Genes (26):
- PLCH2 (phospholipase C eta 2)
- PRMT6 (protein arginine methyltransferase 6)
- NFE2L3 (NFE2 like bZIP transcription factor 3)
- GREB1 (growth regulating estrogen receptor binding 1)
- CDC42 (cell division cycle 42)
- ROBO1 (roundabout guidance receptor 1)
- ETAA1 (ETAA1 activator of ATR kinase)
- PABPC1 (poly(A) binding protein cytoplasmic 1)
- DEFA1B (defensin alpha 1B)
- LINC00619 (long independently transcribed non-coding RNA 619)
- ALCAM (activated leukocyte cell adhesion molecule)
- IL33 (interleukin 33)
- NXPH2 (neurexophilin 2)
- OR1G1 (olfactory receptor family 1 subfamily G member 1)
- PDE1C (phosphodiesterase 1C)
- WNT4 (Wnt family member 4)
- VEZT (vezatin, adherens junctions transmembrane protein)
- PDK1 (pyruvate dehydrogenase kinase 1)
- MOAP1 (modulator of apoptosis 1)
- IL1A (interleukin 1 alpha)
- CRACR2A (calcium release activated channel regulator 2A)
- PHACTR2 (phosphatase and actin regulator 2)
- DCLK3 (doublecortin like kinase 3)
- SORCS1 (sortilin related VPS10 domain containing receptor 1)
- F13B (coagulation factor XIII B chain)
- KSR2 (kinase suppressor of ras 2)
